GO term: regulation of amyloid-beta clearance
Species: Rattus norvegicus
Database: Gene Ontology annotations
Description: Any process that modulates the frequency, rate or extent of amyloid-beta clearance.
Identifier: GO:1900221
Synonyms: regulation of beta-amyloid clearance
Parent terms: is a regulation of multicellular organismal process
Regulates: regulates amyloid-beta clearance
Child terms with annotated genes: negative regulation of amyloid-beta clearance (10); positive regulation of amyloid-beta clearance (7)
Aspect: biological process
Evidence codes: ISO sequence orthology; ISS sequence or structural similarity

Genes annotated directly (3):
- App (amyloid beta precursor protein): acts upstream of, ISO
- Apoe (apolipoprotein E): involved in, ISO
- Clu (clusterin): involved in, ISS; ISO

Further genes annotated to more specific terms (16):
- Myocd (myocardin)
- Srebf2 (sterol regulatory element binding transcription factor 2)
- Abca7 (ATP binding cassette subfamily A member 7)
- Il4 (interleukin 4)
- Trem2 (triggering receptor expressed on myeloid cells 2)
- Hmgcr (3-hydroxy-3-methylglutaryl-CoA reductase)
- Ifng (interferon gamma)
- Lrp1 (LDL receptor related protein 1)
- Lrpap1 (LDL receptor related protein associated protein 1)
- Tnf (tumor necrosis factor)
- Cyp51 (cytochrome P450, family 51)
- Ttpa (alpha tocopherol transfer protein)
- Pla2g3 (phospholipase A2, group III)
- Rock1 (Rho-associated coiled-coil containing protein kinase 1)
- Srf (serum response factor)
- Ifngr1 (interferon gamma receptor 1)
